Cell type: Natural killer (NK) cells, Retina
Species: Mus musculus
Database: singleCellBase
Papers: Comprehensive analysis of a Mouse model of spontaneous uveoretinitis using single-cell RNA sequencing | Single-cell transcriptome analysis of the Akimba Mouse retina reveals cell-type-specific insights into the pathobiology of diabetic retinopathy
Tissue: Retina

Markers, PMID 31843893 (7):
- Klra1 (killer cell lectin-like receptor, subfamily A, member 1)
- Klra6 (killer cell lectin-like receptor, subfamily A, member 6)
- Klrb1a (killer cell lectin-like receptor subfamily B member 1A)
- Klrb1b (killer cell lectin-like receptor subfamily B member 1B)
- Klrb1c (killer cell lectin-like receptor subfamily B member 1C)
- Klrb1f (killer cell lectin-like receptor subfamily B member 1F)
- Ncr1 (natural cytotoxicity triggering receptor 1)

Markers, PMID 31843893 (5):
Cd8a Klra6 Cd3e Klra1 Cd8b1

Markers, PMID 32734440 (8):
- Klrd1 (killer cell lectin-like receptor, subfamily D, member 1)
- Nkg7 (natural killer cell group 7 sequence)
- Cd3e (CD3 antigen, epsilon polypeptide)
- Klrc2 (killer cell lectin-like receptor subfamily C, member 2)
- Cd3d (CD3 antigen, delta polypeptide)
- Klrk1 (killer cell lectin-like receptor subfamily K, member 1)
- Cd3g (CD3 antigen, gamma polypeptide)
- Ncr1 (natural cytotoxicity triggering receptor 1)
